Organism: Sus scrofa
Source: Gene Ontology annotations
Aspect: biological process
Evidence codes: IEA electronic annotation; ISS sequence or structural similarity

Genes annotated directly (2):
- CAPN3 (calpain 3): involved in, ISS
- PPARGC1A (PPARG coactivator 1 alpha): involved in, ISS

Genes annotated directly: involved in, IEA (4):
- FN1 (fibronectin 1)
- ITGA5 (integrin subunit alpha 5)
- ITGB1 (integrin subunit beta 1)
- RYR2 (ryanodine receptor 2)

Further genes annotated to more specific terms (1):
MYOG

GO term: response to muscle activity
Any process that results in a change in state or activity of a cell or an organism (in terms of movement, secretion, enzyme production, gene expression, etc.) as a result of a muscle activity stimulus.
Identifier: GO:0014850
Parent terms: is a response to activity
Child terms with annotated genes: response to muscle activity involved in regulation of muscle adaptation (1)
